Transcription factor: HMGA1 (high mobility group AT-hook 1)
Species: Homo sapiens
Database: ChEA3 tissue library, cervix
Content: genes co-expressed with the factor in samples of this tissue

Co-expressed genes (300):
RHOC, LASP1, PPDPF, S100A16, ELF4, PPP6R1, LYPLA2, VPS37C, COTL1, TAGLN2, STXBP2, RELA, DMTN, PPP4C, GRK2, BCL9L, CAPNS1, SERINC2, CDK2AP2, TSPAN15, SMG7, SPINDOC, SEMA4B, F8A1, SCAMP2,
PXN, RP11-343C2.11, CST3, JUP, ARF1, SLC9A1, PPP1R11, ZYX, GIPC1, GNB2, RPS6KA4, FBL, SCAF1, ZNF784, R3HDM4, FNTB, SGTA, KCTD5, HSPBP1, SAMD1, SHKBP1, LMNB2, A4GALT, EFHD2, ELK1,
BTBD2, KPNA7, WIZ, RHOD, ZDHHC5, PSMD4P1, PPP1CA, PATL1, AIP, SF3A2, RRAS, PRKAR1B, UBQLN4, RAB11B, EEFSEC, ADISSP, CHMP4B, RGS14, NIBAN2, RALY, IL22RA1, MBD6, KLF16, ATF5, SZRD1,
MEN1, SH3GL1, B3GNT3, RAB35, PLIN3, CPTP, TSC22D4, CDCP1, HAS3, CIZ1, RAVER1, PFKP, CYP2S1, MAP1S, COMMD7, MGLL, SF1, GAPDH, STX1A, HDGF, RAC1, AGPAT2, TUBB4B, PRPF19, CDK5R2,
MARK2, PLP2, TPD52L2, CHTF8, YKT6, SERPINF2, NACC1, CARM1, SEPTIN9, TK1, DNAJC5, NHSL3, CCDC86, BRME1, ARHGDIA, TRIM8, STX5, S100A11, GNA11, CLIC1, ALDOA, PLEKHN1, ADRM1, SLC6A10P, TBC1D2,
TMEM164, KRT7, TFE3, CHERP, MOB2, PEX14, FXYD5, PIM1, SUMO3, RP11-460E7.8, ZFPL1, U2AF2, WBP1LP2, FAM241B, HCG4B, TAX1BP3, DVL3, KLF5, BAG6, LRRC59, RPL28, FLII, TRIM29, SNRPB, HHLA1,
FKBP8, ZNF865, C19orf33, CHMP1A, AC005077.14, CAMSAP3, PFN1, PEA15, SP6, CFL1, NOC4L, AC002398.9, DNTTIP1, PLCB3, AATF, CLTB, PRDX5, WASF2, SPATC1L, SF3B4, PRR14, C3, CIDEB, PEAR1, BRMS1,
PRKCSH, NR1H2, ZNF385A, PKM, TUBB, CANT1, RAB8A, FAM120A, PRR12, GABRP, DUSP7, THAP4, UPF1, WDR1, ZFAND3, SAMD10, GATAD2A, PCGF2, ZNF768, CSK, PAGR1, KHSRP, BCL7B, GIT1, LRRC8A,
RBM42, MAPKAPK3, SH3KBP1, MED25, BORCS8-MEF2B, TAF4, MPZL2, NR1D1, RARA, TCF3, SPRYD3, RP11-989E6.13, POLR2E, DAXX, FBRSL1, CAPN2, GMEB2, MKNK2, CAPN1, SF3A1, FHL3, PPP1R14B, PRRC2A, BRPF3, ZNF395,
BAK1, CCDC120, PIGT, ZNF282, TNFRSF1A, CDC37, GPX1, UNC93B1, RPL18, QSOX1, AHCY, PSMD3, TFG, CFAP184, MEA1, PHC2, PRMT1, INTS15, LSM14A, RNF208, AP2M1, SLC6A8, TUBA4A, STAU1, PPME1,
JPT2, CDCA7L, KLK14, SURF2, AP1S1, DOHH, FBRS, BAIAP2L2, PTBP1, COPE, ILRUN, PTPRF, SRP68, C11orf24, EIF2S2, FOXF2, IZUMO4, TMEM109, CEP170B, GARIN5A, TINAGL1, RNF187, BCL2L1, YIPF2, GYS1,
S1PR4, HSPB1, ULBP3, SYDE1, APEX2, NFKBIL1, YTHDF1, CCDC124, ZNF653, FAM222B, PIAS3, RAB11FIP5, RP11-565P22.6, MANBAL, ARF5, ATP5MF-PTCD1, AGPAT1, PSME3, DYNLRB1, RAB7A, RP11-550F7.1, CENPB, HK2, PLEKHA6, BCAT2
